SLC39A11 (Homo sapiens): relations recorded in MSigDB transcription factor motif sets

SLC39A11 has its expression controlled by ARNT; ELK1; ETS1; ETS2; ETV7; GABPA; GABPB2; MAZ; MYC; SP1; VDR.